intestinal atresia
Xenopus tropicalis, Alliance of Genome Resources disease annotations

Congenital obliteration of the lumen of the intestine, with the ILEUM involved in 50% of the cases and the JEJUNUM and DUODENUM following in frequency. It is the most frequent cause of INTESTINAL OBSTRUCTION in NEWBORNS. (From Stedman, 25th ed)

Identifier: DOID:10486
Synonyms: apple peel intestinal atresia; apple peel small bowel syndrome; Apple Peel Syndrome; Apple Peel Syndromes; Congenital Intestinal Atresia; Congenital Intestinal Atresias
Parent terms: is a intestinal disease; is a Digestive System Abnormalities
Child terms with annotated genes: Stromme syndrome (1); multiple intestinal atresia (1)
Evidence codes: IEA electronic annotation

Associated genes (10):
- acta1 (actin, alpha 1, skeletal muscle): implicated via orthology, IEA based on ACT1 (Sce)
- acta2 (actin alpha 2, smooth muscle): implicated via orthology, IEA based on ACT1 (Sce)
- acta4 (actin alpha 4): implicated via orthology, IEA based on ACT1 (Sce)
- actb (actin, beta): implicated via orthology, IEA based on ACT1 (Sce)
- actc1 (actin, alpha, cardiac muscle 1): implicated via orthology, IEA based on ACT1 (Sce)
- actg1 (actin gamma 1): implicated via orthology, IEA based on ACT1 (Sce)
- fgf10 (fibroblast growth factor 10): implicated via orthology, IEA based on Fgf10 (Mmu)
- fgfr2 (fibroblast growth factor receptor 2): implicated via orthology, IEA based on Fgfr2 (Mmu)
- MGC75582 (MGC75582, possible similarity to act2): implicated via orthology, IEA based on ACT1 (Sce)
- pi4ka (phosphatidylinositol 4-kinase, catalytic, alpha): implicated via orthology, IEA based on PI4KA (Hsa)

Further genes annotated to more specific terms (2):
ttc7a, cenpf
